Organism: Homo sapiens
Source: Harmonizome dataset GO Biological Process Annotations 2015
Set type: biological process

Genes (218):
GUCY1B1, PFAS, STOML2, MCCC2, ATP6V0A2, ADORA2A, CAD, GUCY1A1, TCIRG1, ATP5PB, ACOT7, G6PD, ACACB, FXN, BAD, UMPS, SULT1A2, ADM, PPCDC, NSF, PDE4D, SURF1, PDE5A, GLYR1, ADCY7,
UQCRB, NUDT9, TALDO1, ATP5F1A, ADCY2, ADK, TKT, TEFM, ALDOA, NME1, ADCY3, ATP5F1D, MT-CO1, ATP6V0A4, ATP5F1C, ATP5PD, AQP1, SULT2A1, PDE1A, PDE4A, ATP6V1B2, PDE6A, RNASEH2B, NIPSNAP2, HTR2B,
NME4, SLC35B2, PDE1B, VPS9D1, SHPK, PRKAG2, GUCY2C, PYGL, PGD, APRT, RPIA, GUCA2B, ADCY10, ADCY9, SLC26A1, PPAT, NME5, ACLY, ATP5MF, ACACA, NT5E, NDUFS1, GMPR2, NUDT7, TGFB1,
SLC26A2, AK5, AK3, ATP5PO, H6PD, TPI1, PDE4C, SLC35B3, HMGCR, MT-ATP6, AK1, ATP7A, PDE10A, ITPA, ATP5MC3, CTPS2, NADK, PKLR, PTHLH, PAPSS2, PDE8A, PRPS1, NPR2, CHCHD10, RPE,
NME6, CMPK1, PANK2, GUCY2D, ADSS2, ATP5F1B, LDHC, SLC25A13, SULT1C2, FIGNL1, TAAR1, PANK4, GUK1, ADCY8, UQCRH, PDE7B, UCK1, NPPB, ENTPD4, SULT4A1, PAICS, RFK, PDE8B, HTR2C, PRPS2,
ADCY4, NME7, PDE3B, ENTPD5, MCEE, ADSL, ADSS1, PRTFDC1, DHODH, AK9, NPPC, NPPA, NUDT18, AMPD2, AMPD1, AMPD3, CTNS, AK2, DPYD, UPP2, CROT, SLC25A25, ATP5MGL, ADCYAP1, PANK1,
MT-ATP8, GMPS, NME3, CTPS1, IMPDH1, ADCY6, CALCRL, GUCY2F, PPCS, ATP5MC1, COASY, SULT2B1, PDE11A, ATIC, PDE6B, UCN2, PDE4B, ATP5F1E, ADCY5, PDE3A, ATP6V1B1, ADCY1, ATP5MG, NT5C2, UCK2,
ATP6V1A, UPRT, MSH2, PANK3, SULT1E1, PDE2A, ATP5PF, HIBADH, PAPSS1, ENPP1, SULT1A1, UQCRC1, PRPS1L1, BPNT1, NPR1, PTH, SULT1B1, HINT1, RAMP2, NME9, SULT1C4, CACNB4, PGLS, RP2, GUCY1A2,
NUDT16, ATP6V0A1, NME8, DCAKD, MLYCD, PDE7A, UQCRC2, UCKL1, DMAC2L, GART, UPP1, ATP5ME, RPEL1, ATP2B2, HPRT1, IMPDH2, ATP5MC2, RORA

Set: ribose phosphate metabolic process
The chemical reactions and pathways involving ribose phosphate, any phosphorylated ribose sugar. (Gene Ontology, GO_0019693)
Link: http://amigo.geneontology.org/amigo/term/GO:0019693
